RBFOX2 K562
Homo sapiens, ENCODE eCLIP, as collected in the RBP Gene Set Collection v1.0

Content: genes whose RNA carries reproducible eCLIP peaks of the protein in the named cell line

Bound RNAs (1304):
STIL, KDM4C, MAPRE3, MLF1, PABPN1, NFATC3, DCAF5, TNFRSF1B, DCTN2, NAPA, ZNF148, PKD1P6, FBRSL1, MIR126, GTPBP2, RGP1, HSF4, CARM1, LSS, SCAI, TUBB2A, SPPL3, EEF2K, CD63, RPRD1B,
MADD, LRIG2, NUTM2B-AS1, CORO1C, RHOBTB3, ZNF770, CTSB, RTL10, IARS1, CKB, PTBP2, TMOD1, MNMIP1, DHX38, ANKRD52, HCG18, GATA2, MAN2C1, PPP1R37, ITPR1, NR2F6, TOP3B, TPP2, FAM222B, RAD51B,
LAS1L, SREBF2, AP1G2, SLC25A24P1, SNAP47, ARHGEF25, OPLAH, CARS2, SGMS1, XAB2, ZNF598, CFAP20, ULK1, DYNC2I2, PYCR2, CDH24, PHF1, SLK, GNAQ, TPM2, ATXN2L, KHDC4, SDHA, ZNF544, ELL2,
KRTCAP2, HNRNPH1, KPNA4, RIF1, MLLT10, STX4, KIF24, RSRP1, ATP13A1, DELE1, MTA1, ACTB, HDAC10, RALGDS, P4HA1, MXD4, KIF18A, LAMA5, SLX1A-SULT1A3, ASIC4, PALS2, LRCH4, SAPCD1, KLHDC10, GALNT2,
CC2D1B, STK25, SEPTIN6, SPAG9, KDELR1, NSD2, MIIP, MIR4321, VEGFA, VPS13B, YIF1B, CCND2, DGCR2, GNAS, NIPAL3, BCL2L2, GRIPAP1, DOCK6, MED25, MIRLET7A1HG, EIF1AX, ERBIN, DHRS3, DNAH8, GRK6,
PIK3CA, THOC2, SEC31A, COA1, WDR18, SPTA1, FTX, KDM5C, ZNF562, UBAC1, PDLIM7, IP6K2, SMG7, WSB2, MYRF, SLC6A6, PHF21A, GOLGA8A, ZNF692, FOXRED1, HDAC4, LUC7L3, SLC35H1, DUS1L, MAEA,
ABCB10, TPGS2, DCUN1D2, HMGN2, ARVCF, ANAPC2, DYNC1I2, SLC5A3, MARS1, CTNND1, MGC4859, RAN, MED24, SAT1, RPS15, ZNF33B, MIR3171HG, UBE2A, PKM, GRB10, SREBF1, PKD1P6-NPIPP1, UFD1, SLC26A6, PELP1,
MIR3667HG, SEPTIN8, RAB12, TRIM56, LRRC14, NFX1, LRP5, SLC71A1, CASKIN1, KMT2D, CLTCL1, DDB1, TTBK2, VPS28, UBE4B, TELO2, BST2, USP3, PIK3C2A, TRAP1, ACSL3, MDM4, ATP2A2, C20orf96, LARP4B,
HNRNPK, DLGAP4, NECTIN2, GGT7, NABP1, HNRNPUL1, TEAD3, PI4KAP1, POFUT2, SLC38A5, DMTN, HMG20B, PANK4, AGRN, RHBDF1, SLC19A1, FOXK2, TMC6, MYBL2, SRRT, MTCH1, UCP2, NRBP2, SCARNA10, DECR1,
WDR5, ADAM8, CCM2, RFNG, GOLGA2, TVP23C-CDRT4, KIF4A, PLCB3, PRSS21, SENP3-EIF4A1, GABRG3, TRIM28, KCNN1, CNOT3, STMN3, CTBP2, CALN1, MCRIP2, SLC30A10, GDPD5, PTPN12, CCNY, TPX2, ENO2, XPO1,
MAPK8IP3, FSCN1, GALNT12, DDIT3, PEX10, SNHG20, C21orf58, SMPD4P1, SNHG6, PNPLA2, TFPI, CCNDBP1, USP14, CPNE7, LINC01524, CLK2, AMPD2, CPED1, MIR670HG, DENND5A, PNCK, ZCCHC8, LMAN2, ZFHX3-AS1, CTTN,
PHB2, PFKFB4, CEP131, TBL1XR1, GRAMD4, TBCD, ACSM3, ADISSP, CMIP, CEP43, LEPR, RHAG, PAPLN, BRD1, ZNF644, TAFAZZIN, SNAI3-AS1, MIATNB, CXXC1, PTPN23, TLK2, RTEL1, DUT, GUK1, DDX39A,
CARD18, TOP6BL, SRRM2, PCGF3-AS1, NUP85, KLHDC3, SEMA4C, FUBP1, KCNQ1OT1, ATG4B, DAZAP1, RBM14-RBM4, IQSEC1, ZNF331, ABT1, EPG5, GET4, TMEM74B, DIP2A-IT1, GMPR, RBM12, HMGB2, PFN1, CAPRIN2, MTHFD2,
TFR2, ALDH1A2, PRDM2, CCDC88B, NET1, HIVEP2, TTC7A, IGF2R, CELF1, KDM4A, RNF8, PRC1, SLC75A1, NAT9, DEF8, GPAA1, ENGASE, LSM14B, PDXDC1, CHSY1, TRIM41, MTHFR, RCL1, PGAM5, MARCHF7,
TSSK3, HMGA1, ZYG11A, CEP44, TRAM1, SMYD3, CBX4, SLC22A5, RFX7, CABIN1, PPP6R1, UGP2, ARPC4-TTLL3, ICAM5, ZNF800, SNHG22, BICRA, PPP2R5C, PPT2-EGFL8, PTGES3L-AARSD1, XIST, PFKL, ORC4, CENPL, MYO6,
SEC24A, C1orf216, CDC25B, ATP6V0C, PRMT1, CLCN7, SEC16A, ANKRD27, ANKRD28, NALF1, PHYKPL, E4F1, BAP1, PILRB, EME2, KCNQ4, DDX46, ATP8B3, ESYT2, C6orf89, PFKP, SUPV3L1, SLC5A6, PPP6R2, NPRL2,
CUL2, TNXB, SCARNA9, ARHGEF12, ERI3, MRPL4, CYFIP1, ATF7IP2, CTDSP1, SLC12A7, INTS6L, ACTG1, CRAMP1, GSS, LIG3, MBOAT2, GANAB, ACAP3, CLCN3, BRSK1, PTPN1, SKIC2, MED22, MCEE, DNMT1,
NR1H2, MARCHF8, UBE2I, NSL1, TMEM259, SLC25A25-AS1, LONP1, NDUFS6, DIP2B, ZFPM1, NUMB, DHCR7, SMPD4BP, ID2, MIR4713HG, ADGRL1, SLC25A28, PCM1, ACBD6, MED23, IER2, MDM2, ISYNA1, FLNC, VILL,
NDUFV2, UNC13D, GALK2, CPNE1, TEDC2, NDUFS3, BICD2, PHF19, PTP4A3, MLLT6, GNB1L, PSME4, ATP5F1C, UQCRC1, RABL6, TBL1X, ATN1, ACBD3, ACO2, SEC31B, PRKCA, SPOUT1, NAA10, ARHGAP4, OSBPL9,
RBM14, USP20, LRP8, CCDC26, CARHSP1, FBXL19, ATP9B, KCNK5, CHFR, MAP3K6, CDCA4, POTEE, MYL6, ADI1, EXOC1, MATR3, KIDINS220, USP21, DENND4B, ZNF746, DUSP8, IRF3, SMPD4, MICALL2, NACC1,
HLA-E, TET3, C1QTNF12, DDX3X, SLC4A2, IMPDH1, SMARCD2, TMUB1, AMD1, IZUMO4, AKR1A1, VEGFB, ACTR3, MATCAP1, CEP295, PLOD1, THRB, SCML2, ARFGAP1, CCDC57, CHD3, DPF2, PHF7, MAD1L1, AJM1,
FAM120B, SPTB, RSF1, PTK2B, FOXK1, LMNA, SCART1, MACROD1, SGSM3, OGDH, GABRE, MYO18A, TCF25, PPIP5K2, TMEM91, MAP4, SNHG15, RPL12, LINC02882, HIRA, KLHDC4, GPI, THRA, WNK1, SCARB1,
TP53BP2, GPX4, QTGAL, SPIRE1, ATL2, PTBP3, MBD6, STRIP1, INTS9, TMC8, SNAPC4, ZFAND2A, AGO1, ARHGAP22, ZFAND3, FBXO9, DNAJB6, PKP4, FBRS, TRIM59-IFT80, MIR210HG, RPS3A, DYNC1LI2, CASC3, PPP1R14C,
SRSF6, PDAP1, GAK, CIP2A, SRPK2, GNA11, C2CD2L, INPPL1, ZNF74, WDR43, TRIB3, PIDD1, ELF2, SLX1A, BCR, TBK1, MYSM1, SDF4, TPCN1, GIPR, BBC3, NEDD4L, ZMIZ1, FAM50A, SEMA3F,
TAF4, IDUA, ZMYND11, ATF2, ZSCAN5A, RXRB, GDI1, NT5DC2, ARHGEF2, BRF1, SCARNA7, ATP11A, WDR70, SNHG12, FOXN2, TTC7B, PHF2P2, ANO9, MAN2A2, RAP1GAP, MED16, ABHD17A, HUWE1, PITX1-AS1, E2F1,
PA2G4, AP2A2, TTC3, ALDH18A1, HTRA2, KLHL17, CSNK1G2, SURF4, MAGI1, HERC2, EML3, NELFB, PLXNA3, RHOT2, LINC02805, MAD2L2, MAZ, ZCCHC14, DLGAP1-AS2, NDUFV1, WDTC1, GCAT, ZNF609, UBE2D3, COLGALT1,
RNF44, SNX29, LZTR1, SLC9D1, ATF6B, SND1, LINC03009, COL18A1, TRPC4AP, PCOLCE, DMPK, DNAJC11, NADSYN1, PGPEP1, DOT1L, LMBR1, RENBP, RHOT1, MARK4, ARHGEF1, ZFP91-CNTF, TRMT2A, SPPL2B, DGCR8, DIP2A,
APRT, KDM5A, TSC1, EMD, RPS19, TMEM63B, DPP7, CRLS1, BABAM2, MSH5-SAPCD1, FBH1, CNOT2, SACM1L, SH2B1, MIR23AHG, SEL1L3, TMEM120B, MAPK8, SHPRH, OAZ1, HMGCS1, MFN2, FBXW4, POLD1, KYAT1,
RERE, CLASRP, TRAPPC9, SAP25, JARID2, PTOV1, GSTP1, AMH, NOC2L, GABBR1, SON, MGAT4B, OGT, ABL2, MATK, SLC6A8, EIF3B, AXIN1, PACS2, HDGF, UNC50, ADAM9, PIEZO1, ABCA2, FN3KRP,
ELP2, EPB41L2, HBG2, PACS1, NME3, NSUN5, PPIA, POLRMT, ILF2, MTCL2, HK1, BNIP3, JAG2, UVSSA, FDXR, DYNC2I1, TFG, NEURL4, ZCCHC7, QSER1, DNAJC5, CEP72, MKI67, TLN1, TCERG1,
ELAC2, PGGHG, CCDC66, PNMT, CTSL, XYLB, DDHD2, ZSCAN16-AS1, RBM10, RBM38, GSE1, PTTG1IP, MRPS2, EYA3, HK2, EIF4A1, BRD8, POLE, SYNGAP1, STK3, PKP3, CEP192, MIR4435-2HG, EIF3G, ANXA2,
RELT, CAMK2G, FAM178B, CALM3, LMF2, TVP23C, IDH3G, TESC, MROH1, ARID1B, CYC1, CC2D1A, KANSL3, IMMP2L, AARSD1, KDM3B, COQ8A, NFRKB, AGAP3, NKTR, KMT2E, SEMA7A, FHL3, CHPF2, NAP1L4,
NDEL1, KCNN4, CDK5RAP2, STAG3L5P-PVRIG2P-PILRB, R3HDM4, GMEB2, MIB2, ANO8, RRP1, LETM1, HTATSF1, RING1, LRP5L, KDM6A, LTBP4, PICALM, PPIL2, PPP2R2A, EIF5, RPL10A, TRIM65, TK1, PTPRF, STXBP2, XKR3,
EIF4G3, PRR15-DT, SCRIB, CDK5RAP3, MIR17HG, HERC4, ARB2A, ZNF24, PHC2-AS1, DPH1, RPS6KC1, SLC1A5, KCTD9, CAPRIN1, HSPG2, CAPN15, NCAPD2, SNX9, DVL1, HDAC7, SIRAL2, UBE2B, ARHGAP6, ZNF514, ZDHHC3,
CEP152, QSOX2, EIF4EBP2, SCARNA17, CHLSN, SEC14L1, ZNF213-AS1, WDR45, ACVR1, TMCO6, ATP5MC3, CD55, ZNF512B, INTS1, DBN1, GTPBP3, MIR210, NSUN2, USP34, PPP5C, TUBB4B, GOLGA3, E2F4, CCAR1, TANGO2,
CRACR2B, DNAH14, DVL3, LINC01169, MAP2K7, PPFIA1, KAT2B, PCYT1A, NDUFB1, RAI1, AP2A1, CLASP1, TP73, ZSCAN25, RBM33, TRIM59, MIAT, STAU1, WSB1, NFIC, ABCA7, SRC, OGFR, B4GALNT4, NPRL3,
BCL2L2-PABPN1, PPP6R3, IER3, KMT2B, NR6A1, FNIP1, LINC01203, UBR4, KDM2B, NEAT1, SEC24C, GPS1, UNKL, REX1BD, CLPTM1L, SBNO2, BCL6, NUDT14, BMS1, MYO9B, PDCD6IP, SPOPL, HAGHL, ITPR3, SIDT2,
NDUFA10, GLCCI1, PIP4K2A, ZMIZ2, LINC00534, SIN3B, NOP53, SNRNP70, ZFP91, WDR27, INTS11, MIR142HG, THOP1, SUPT6H, TTLL3, ZNF276, ABI1, MAPK15, DNM2, RHOC, CCDC136, FANCI, TXNRD2, PHF12, JMY,
SNX27, CDC42BPG, RHBDL1, CTSC, RUSC1, YWHAZ, RAF1, LRCH3, TMEM164, TSC2, ASPSCR1, MPZL1, CATSPER2, ANKRD17, PRELID2, AGAP1, ATG2A, PUM1, ANK1, BRD9, NUDT16L1, TEX10, KIFC2, CRELD1, RPS15A,
AARS1, ADAM10, ARHGDIA, STARD3, FUS, SERGEF, GALNS, GRK2, PPP4C, OTUB1, PLEKHB2, ACVR2B, HBE1, CD2AP, HYOU1, CLASP2, DNM1, NPLOC4, SLC29A2, EGFL7, WBP2, STT3B, TRIP10, CIZ1, PHPT1,
SUPT5H, FAM13B, EIF4G1, FADS3, C2orf42, SPC25, TOMM70, ANKRD36, QTRT1, MTSS2, KIF1B, RTEL1-TNFRSF6B, SF1, MAP3K7, EEF1D, ADCY7, ZER1, FCHO1, FASN, PTCD3, MOV10, HNRNPA3, GAS5, PFDN1, ADAMTS14,
PBX2, EPB41, PILRA, CXXC5, NFIX, ESPN, RYBP, CYRIB, PTGFRN, KIF13A, ANKRD36C, CTNNB1, SLC25A39, MICAL2, KCNC3, CDK10, C1orf35, PIP5K1C, WDR6, MAPK12, PDE7A, LINC02476, DDX11, LINC01748, NPM1,
VPS13D, XPO6, OR51B5, TBC1D24, MGST1, RPL31, SMG1, MIR1306, PI4KA, CLSTN1, ZDHHC8, MSI2, BCOR, SLC7A1, EFTUD2, IDE, ATP13A3-DT, RBM3, IGF2BP3, RBM39, GGA2, CFD, TAOK3, ZNF706, ZNF768,
PLEKHG2, ABHD16A, NISCH, PCGF3, ANKRD11, RAPGEF6, EIPR1, AZIN1, ALG13, UNC45A, SBF1, DHX30, RPL38, GYS1, RNF157, KMT5C, PSMB7, RYR1, CHTF18, NUMBL, KCNIP2, HSF1, BUB3, BTG3, GFOD3P,
SMAD3, RTN4, H2AZ1, CYB5B, FLOT2, YY1AP1, TAB2, AKT2, CFAP410, WDR77, HBS1L, FGFR3, RPL13A, ZMYND8, LARP1, C1orf159, LPGAT1, KCNH2, TYK2, NUCLEOLIN, FGFR4, EDC4, GTPBP6, GATAD2A, MICAL3,
SEC63, CDC45, BEND7, PDE8A, KLHL21, LNX2BP, AKT1, TAP2, SINHCAF, PRRC2B, STK24, FAR2P4, TMEM131L, ARL15, CDC14A, U2AF2, PTPRVP, SF3A2, SRF, TFB1M, TOP1, PCBP2, UBR3, CDYL, PIH1D1,
FLNA, NADK, HS2ST1, MRPS6, SUN1, KIF22, SIK3, SELENOI, SCARNA12, MAPKAPK2, MPRIP, D2HGDH, SLC39A11, CDK1, ILF3, NCDN, LENG8, PLCG1, EPIC1, RNPEP, GIGYF1, TRIM74, PUM2, PHRF1, LMNB1,
NIPA1, CCNY-AS1, SLC27A5, NR2C2, TRAF2, USP36, NBEAL2, DGAT1, CBS, FBXO44, TIA1, CYTH3, DIAPH1, CDC42, RPP40, NME4, SPTBN2, PPTC7, WDR20, NBAS, YBX1, EGFL8, MMP25-AS1, PODXL2, MBNL1,
ARAP1, NCOA2, NOTUM, PPP4R2, SEPTIN5, FKBP8, MINK1, RPF2, ADGRD1, MTCL1, ZBTB4, ASPH, NECAB3, RAC3, ADAT2, PURPL, STXBP5, ANKLE2, NCLN, FAM193B, FCSK, MKNK2, MANBA, B3GAT3, KANSL1,
BTG2, CD46, PCMTD2, DNHD1, PLEC, AKAP8L, RNF123, HPCAL1, ACTN4, DNA2, CBFA2T3, ANKRD10, KCTD20, TENT4A, MAP3K11, ARFRP1, CLSTN3, MED15, MIGA2, LDB1, PRKDC, EXD3, HNRNPU, COMT, SSBP4,
CCSAP, CCNL2, SCAP, NCKAP1, CPSF1, EHBP1L1, ESRRB, NOXA1, C22orf39, PSMD5, BMP2K, VWDE, BTNL9, SCARNA2, ATAD3B, DDX41, ST7L, TRAF7, RAPGEF2, ADAM15, HIPK2, CDC16, ARID3A, EP400, AGPAT4,
PPFIA3, RIC8A, ADARB1, CAPN7, SERPINB6, NAE1, CCDC144NL-AS1, DAAM1, GATA2-AS1, USP24, APBA2, SSBP3, JAK2, CENPF, TXNIP, FURIN, SLC7A11, RILP, RANBP1, FUBP3, TCIRG1, PNISR, ZNF436-AS1, NOP56, ZGPAT,
SS18L1, SLC67A1, HIVEP1, PRR16
